sterile (part 3 of 5)
Caenorhabditis elegans, WormBase phenotype annotations

Animals generate defective gametes, are otherwise unable to reproduce or they generate progeny that are unable to reproduce.

Identifier: WBPhenotype:0000688
Synonyms: semi sterile
Parent terms: is a fertility reduced
Child terms with annotated genes: male sterile (34); hermaphrodite sterile (1062); sterile progeny (805); adult-onset sterility (1)
Further genes annotated only to more specific terms: 660

Genes whose perturbation gives this phenotype, continued:
- imb-1: (allele) WB:WBVar01474416
- imb-2: (allele) WB:WBVar01474219; (allele) WB:WBVar01474430
- imb-3: (RNAi) WBPaper00038381
- imp-2: (allele) WB:WBVar00250390
- inf-1: (allele) WB:WBVar00600928; (allele) WB:WBVar01474422
- inpp-5K: (allele) WB:WBVar00252224
- ins-17: (RNAi) WBPaper00026635
- ins-22: (RNAi) WBPaper00027756
- ints-1: (allele) WBPaper00003985
- ints-2 (INTegrator complex Subunit homolog): (RNAi) WBPaper00040984
- ints-3: (allele) WB:WBVar01429641
- ints-4: (RNAi) WBPaper00038381
- ints-5: (RNAi) WBPaper00029258
- ints-6: (allele) WB:WBVar00250595
- inx-12: (allele) WB:WBVar00252009
- inx-13 (Innexin): (RNAi) WBPaper00029258
- inx-14: (allele) WB:WBVar00251454; (allele) WB:WBVar00251685; (RNAi) WBPaper00038381
- inx-16: (RNAi) WBPaper00029258
- inx-3: (RNAi) WBPaper00026635
- inx-8: (RNAi) WBPaper00038381
- inx-9: (RNAi) WBPaper00038381
- ipgm-1 (2,3-bisphosphoglycerate-independent phosphoglycerate mutase): (allele) WB:WBVar01474081; (allele) WB:WBVar01474199; (RNAi) WBPaper00038381
- ippk-1: (allele) WB:WBVar00296314
- ire-1: (allele) WB:WBVar00249448; (RNAi) WBPaper00025202
- irx-1: (allele) WB:WBVar00252050; (RNAi) WBPaper00027756
- iscu-1: (allele) WB:WBVar00296296; (allele) WB:WBVar00296721
- isw-1: (RNAi) WBPaper00027135; (RNAi) WBPaper00029258; (RNAi) WBPaper00027681
- isy-1: (RNAi) WBPaper00029258; (RNAi) WBPaper00036244
- itr-1: (allele) WB:WBVar00249924; (RNAi) WBPaper00024307; (RNAi) WBPaper00038381; 1 more
- itx-1: (allele) WB:WBVar00250572
- JC8.15: (allele) WB:WBVar02146663
- JC8.16: (allele) WB:WBVar02146663
- JC8.4: (allele) WB:WBVar02146663
- JC8.7: (allele) WB:WBVar02146663
- jhdm-1: (allele) WB:WBVar00251646
- jmjc-1: (allele) WB:WBVar02148286
- jmjd-4: (allele) WB:WBVar00250099
- jun-1: (RNAi) WBPaper00027135; (RNAi) WBPaper00029258; (RNAi) WBPaper00044281
- K01A2.16: (allele) WB:WBVar00250995
- K01A2.17: (allele) WB:WBVar00250995
- K01A2.18: (allele) WB:WBVar00250995
- K01A2.19: (allele) WB:WBVar00250995
- K01A2.4: (allele) WB:WBVar00250995
- K01D12.15: (RNAi) WBPaper00026635
- K01D12.7: (RNAi) WBPaper00026635
- K01G5.10: (RNAi) WBPaper00036244
- K01G5.12 (ncRNA): (allele) WB:WBVar00317447
- K01G5.13: (allele) WBPaper00038257
- K02A2.9: (allele) WB:WBVar00252276
- K02F3.12: (allele) WB:WBVar02143908
- K03A11.8: (allele) WB:WBVar00250265
- K04C2.8: (RNAi) WBPaper00025139
- K05C4.2: (RNAi) WBPaper00029258
- K06A1.2: (allele) WB:WBVar02145144
- K06A1.7: (allele) WB:WBVar02145144
- K06A4.13 (ncRNA): (allele) WB:WBVar01429614
- K06A4.t1 (tRNA-Ala): (allele) WB:WBVar01429614
- K07A12.5: (allele) WB:WBVar00252501; (RNAi) WBPaper00040984
- K07C11.11: (allele) WB:WBVar00249862; (allele) WB:WBVar02148339
- K07C11.12: (allele) WB:WBVar00249862; (allele) WB:WBVar02148339
- K07C11.14: (allele) WB:WBVar02148339
- K07C11.15: (allele) WB:WBVar02148339
- K07C11.7: (allele) WB:WBVar02148339
- K07C11.8 (uncharacterized protein): (allele) WB:WBVar02148339
- K07C5.12: (RNAi) WBPaper00038381
- K07E1.1: (RNAi) WBPaper00029258
- K07E3.1: (allele) WB:WBVar02148004
- K07E3.2: (allele) WB:WBVar02148004
- K07E3.9 (uncharacterized protein): (allele) WB:WBVar02148004
- K07F5.12: (RNAi) WBPaper00005486
- K07F5.14: (allele) WB:WBVar00251669; (RNAi) WBPaper00038381
- K07H8.9: (allele) WB:WBVar00251895
- K08E3.11 (ncRNA): (RNAi) WBPaper00029258
- K09C6.8 (Protein kinase domain-containing protein): (allele) WB:WBVar02143857
- K09E4.1: (RNAi) WBPaper00029258; (RNAi) WBPaper00036244
- K10D2.5: (allele) WBPaper00039858
- K11D9.5: (RNAi) WBPaper00026635
- K11H12.12: (RNAi) WBPaper00038381
- K11H12.13: (RNAi) WBPaper00038381
- K11H12.3: (RNAi) WBPaper00029258
- K12C11.1: (allele) WBPaper00035491; (allele) WB:WBVar02144180
- K12H4.10: (allele) WB:WBVar00249310
- K12H4.3: (RNAi) WBPaper00040559; (RNAi) WBPaper00036019
- K12H4.5: (RNAi) WBPaper00029258
- K12H4.t1 (tRNA-Pro): (allele) WB:WBVar00249310
- kal-1: (allele) WB:WBVar00249745
- kars-1: (RNAi) WBPaper00038381; (RNAi) WBPaper00040559
- kbp-1: (RNAi) WBPaper00025139; (RNAi) WBPaper00029258
- kbp-2: (allele) WB:WBVar00249589
- kbp-3: (RNAi) WBPaper00025139; (RNAi) WBPaper00005486
- kbp-4: (allele) WB:WBVar00250998; (RNAi) WBPaper00029258
- kcc-3: (allele) WB:WBVar00252276
- kdp-1 (KASH (Klarsicht/ANC-1/Syne Homology) Domain Protein): (RNAi) WBPaper00038381
- kel-10: (allele) WB:WBVar02148010
- ketn-1: (allele) WB:WBVar00251423
- kgb-1: (allele) WBPaper00031869
- kin-10: (allele) WB:WBVar00250289; (RNAi) WBPaper00027756; (RNAi) WBPaper00027135; 2 more
- kin-18: (RNAi) WBPaper00038381
- kin-19: (RNAi) WBPaper00038381; (RNAi) WBPaper00036019; (RNAi) WBPaper00037838
- kin-2: (allele) WB:WBVar00249668; (RNAi) WBPaper00040559
- kin-20: (RNAi) WBPaper00027756; (RNAi) WBPaper00003768
- kin-3: (RNAi) WBPaper00032251
- klc-2: (allele) WB:WBVar00250477
- kle-2: (allele) WBPaper00032450; (allele) WB:WBVar00250792; (RNAi) WBPaper00040984; 1 more
- klf-3: (RNAi) WBPaper00039810
- klp-16: (RNAi) WBPaper00029258
- klp-18: (allele) WB:WBVar00251665
- klp-19: (RNAi) WBPaper00029258
- klp-7: (allele) WB:WBVar00251082
- klu-2: (allele) WB:WBVar00250226; (allele) WB:WBVar02146843
- knl-2: (allele) WB:WBVar00250753; (RNAi) WBPaper00038381; (RNAi) WBPaper00036019
- knl-3 (Kinetochore NuLl): (RNAi) WBPaper00029258
- kpc-1: (allele) WB:WBVar00250121
- ksr-1: (RNAi) WBPaper00027756
- ksr-2 (Kinase suppressor of Ras B): (allele) WB:WBVar00142877
- lact-9: (allele) WB:WBVar00296296; (allele) WB:WBVar00296721
- laf-1: (allele) WBPaper00061893
- lag-1: (allele) WB:WBVar00251835; (RNAi) WBPaper00027756; (RNAi) WBPaper00027135
- lam-1: (RNAi) WBPaper00038381
- lam-2: (RNAi) WBPaper00038381; (RNAi) WBPaper00036019
- larp-1: (RNAi) WBPaper00029258; (RNAi) WBPaper00031914
- lars-1: (RNAi) WBPaper00038381
- lars-2 (leucine--tRNA ligase): (allele) WBPaper00042265; (allele) WB:WBVar00604041
- lat-1 (Latrophilin-like protein 1): (allele) WB:WBVar00252873
- lcmt-1: (allele) WB:WBVar02141103
- ldb-1: (RNAi) WBPaper00027756; (RNAi) WBPaper00027135; (RNAi) WBPaper00029258
- lec-2: (allele) WB:WBVar00250894; (allele) WB:WBVar00251925
- lec-3: (allele) WB:WBVar00252058
- lec-5: (allele) WB:WBVar02148200
- leo-1: (RNAi) WBPaper00029258
- let-1: (allele) WBPaper00000241
- let-109: (allele) WBPaper00003985
- let-113: (allele) WBPaper00003985
- let-115: (allele) WBPaper00003985
- let-130: (allele) WBPaper00003985
- let-153: (allele) WBPaper00003985
- let-158: (allele) WBPaper00003985
- let-163: (allele) WBPaper00003985
- let-164: (allele) WBPaper00003985
- let-19: (allele) WB:WBVar02125262
- let-2: (allele) WBPaper00000241
- let-23: (allele) WBPaper00001404
- let-278: (allele) WB:WBVar00088648
- let-279: (allele) WBPaper00001019
- let-280: (allele) WBPaper00001019
- let-281: (allele) WBPaper00001019
- let-285: (allele) WBPaper00001019
- let-286: (allele) WB:WBVar00088650
- let-287: (allele) WBPaper00001019
- let-288: (allele) WBPaper00001019
- let-298: (allele) WB:WBVar00604091
- let-305: (allele) WB:WBVar00241885
- let-313: (allele) WBPaper00001303
- let-318: (allele) WBPaper00001303
- let-320: (allele) WBPaper00001303
- let-321: (allele) WBPaper00001303
- let-323: (allele) WBPaper00001303
- let-325: (allele) WBPaper00001303
- let-331: (allele) WB:WBVar00241839; (allele) WB:WBVar00242162
- let-335: (allele) WBPaper00001474
- let-346: (allele) WBPaper00001474
- let-350: (allele) WBPaper00001474
- let-352: (allele) WBPaper00003985
- let-355: (allele) WBPaper00003985
- let-357: (allele) WBPaper00003985
- let-359: (allele) WBPaper00003985
- let-367: (allele) WBPaper00003985
- let-371: (allele) WBPaper00003985
- let-372: (allele) WBPaper00003985
- let-375: (allele) WB:WBVar00146504
- let-381: (allele) WBPaper00036106
- let-390: (allele) WBPaper00003985
- let-391: (allele) WBPaper00003985; (allele) WB:WBVar00249490
- let-394: (allele) WB:WBVar00604203
- let-395: (allele) WBPaper00003985
- let-40: (allele) WB:WBVar00089067
- let-413: (RNAi) WBPaper00032467
- let-418: (allele) WBPaper00001474; (allele) WB:WBVar00000202
- let-420: (allele) WBPaper00001474
- let-424: (allele) WBPaper00001474
- let-427: (allele) WB:WBVar00241925
- let-428: (allele) WBPaper00001474
- let-429: (allele) WBPaper00001474
- let-430: (allele) WBPaper00001474
- let-431: (allele) WBPaper00001474
- let-433: (allele) WB:WBVar00241899
- let-434: (allele) WB:WBVar00242224
- let-442: (allele) WBPaper00001474
- let-466: (allele) WBPaper00004174
- let-469: (allele) WBPaper00001474
- let-475: (allele) WBPaper00001474
- let-476: (allele) WBPaper00001474
- let-480: (allele) WBPaper00001474
- let-49: (RNAi) WBPaper00003858
- let-502: (allele) WBPaper00002726; (allele) WBPaper00004448; (RNAi) WBPaper00004448
- let-504 (NF-kappa-B-activating protein C-terminal domain-containing protein): (allele) WBPaper00040589
- let-507: (allele) WBPaper00003985
- let-513: (allele) WBPaper00003985
- let-516: (allele) WBPaper00003985
- let-520: (allele) WBPaper00002829
- let-522: (RNAi) WBPaper00029258
- let-526: (allele) WB:WBVar00251769; (allele) WB:WBVar00296384; (RNAi) WBPaper00026635; 2 more
- let-538: (allele) WB:WBVar00146719
- let-544: (allele) WBPaper00003985
- let-545: (allele) WBPaper00003985
- let-547: (allele) WBPaper00003985
- let-550: (allele) WBPaper00003985
- let-551: (allele) WB:WBVar00144861
- let-56: (allele) WB:WBVar00241748; (allele) WB:WBVar00242261; (allele) WB:WBVar00242263; 1 more
- let-57: (allele) WBPaper00000592
- let-574: (allele) WBPaper00003985
- let-584: (allele) WBPaper00003985
- let-588: (allele) WBPaper00003985
- let-590: (allele) WBPaper00003985
- let-60: (allele) WBPaper00031318; (allele) WB:WBVar02125207; (RNAi) WBPaper00027756; 2 more
- let-607: (allele) WB:WBVar00250416; (RNAi) WBPaper00038381
- let-610: (allele) WBPaper00003985
- let-611: (allele) WB:WBVar00146694; (RNAi) WBPaper00040559; (RNAi) WBPaper00036019
- let-614: (allele) WBPaper00003985
- let-630: (allele) WBPaper00003985; (RNAi) WBPaper00040984
- let-634: (allele) WBPaper00003985
- let-638: (allele) WBPaper00003985
- let-64: (allele) WBPaper00000592
- let-650: (allele) WBPaper00003985
- let-653: (allele) WB:WBVar00242273; (RNAi) WBPaper00027756
- let-655: (allele) WBPaper00001522
- let-656: (allele) WBPaper00001522
- let-660: (allele) WB:WBVar00242231
- let-662: (allele) WB:WBVar00242262
- let-664: (allele) WB:WBVar00242272
- let-67: (allele) WBPaper00000592
- let-7: (allele) WBPaper00031590
- let-70: (allele) WB:WBVar00604044; (RNAi) WBPaper00024468; (RNAi) WBPaper00029258; 2 more
- let-71: (allele) WB:WBVar00241863
- let-715: (allele) WB:WBVar00242375
- let-716: (RNAi) WBPaper00040559; (RNAi) WBPaper00036019
- let-720: (allele) WB:WBVar00242369
- let-721: (allele) WB:WBVar00242293
- let-722: (allele) WB:WBVar00242296
- let-723: (allele) WB:WBVar00242281
- let-725: (allele) WB:WBVar00242299
- let-73: (allele) WBPaper00001522; (allele) WB:WBVar00241861
- let-732: (allele) WB:WBVar00242370
- let-733: (allele) WB:WBVar00242310; (allele) WB:WBVar00242377
- let-754 (Adenylate kinase): (allele) WB:WBVar00251681; (RNAi) WBPaper00029258; (RNAi) WBPaper00038381; 1 more
- let-756: (allele) WB:WBVar00600921
- let-758: (allele) WB:WBVar00242367
- let-759: (allele) WB:WBVar00242358
- let-765: (RNAi) WBPaper00038381; (RNAi) WBPaper00036029
- let-767: (RNAi) WBPaper00038381
- let-768: (allele) WB:WBVar00242323
- let-771: (allele) WB:WBVar00242288
- let-782: (allele) WB:WBVar00242354
- let-789: (allele) WB:WBVar00242366
- let-858 (Pre-mRNA-splicing factor CWC22 homolog): (RNAi) WBPaper00029258; (RNAi) WBPaper00036244
- let-9: (allele) WBPaper00000241
- let-92: (RNAi) WBPaper00036019
- let-975: (allele) WB:WBVar00241778
- let-977: (allele) WB:WBVar00241901
- let-978: (allele) WB:WBVar00241923
- let-981: (allele) WB:WBVar00604199
- let-983: (allele) WB:WBVar00604204
- let-986: (allele) WB:WBVar00604093
- let-987: (allele) WB:WBVar00604089
- letm-1: (allele) WB:WBVar00250242
- lev-10: (allele) WB:WBVar02148335
- lev-11: (allele) WB:WBVar00317324; (RNAi) WBPaper00005168; (RNAi) WBPaper00029258; 1 more
- lgc-36 (Ligand-Gated ion Channel): (allele) WB:WBVar00251590
- lgg-1 (Protein lgg-1): (allele) WB:WBVar00252161
- lgg-2: (allele) WB:WBVar02125195
- lgg-3: (allele) WB:WBVar00250621
- lgmn-1: (allele) WB:WBVar00251584
- lido-16: (allele) WB:WBVar00296309
- lig-1: (RNAi) WBPaper00050585
- lim-6: (allele) WB:WBVar00296421
- lim-7: (allele) WB:WBVar00249706
- lin-1: (allele) WBPaper00026863; (allele) WB:WBVar01429597
- lin-12: (allele) WBPaper00032102; (allele) WBPaper00048649; (RNAi) WBPaper00027756
- lin-13: (allele) WBPaper00000762; (RNAi) WBPaper00004202; (RNAi) WBPaper00028369
- lin-15: (allele) WBPaper00026863
- lin-15A: (allele) WBPaper00026863
- lin-15B (Protein lin-15B): (allele) WBPaper00026863
- lin-16: (allele) WB:WBVar00144273
- lin-17: (allele) WB:WBVar00089659
- lin-23: (allele) WB:WBVar00144071; (allele) WB:WBVar00144379
- lin-25: (allele) WBPaper00000762
- lin-26: (allele) WB:WBVar00089290
- lin-27: (allele) WB:WBVar00000363
- lin-28: (allele) WB:WBVar00252965
- lin-29 (C2H2-type domain-containing protein;Zinc finger transcription factor lin-29): (allele) WB:WBVar00249826; (RNAi) WBPaper00027756; (RNAi) WBPaper00027135
- lin-3: (allele) WBPaper00000762; (allele) WBPaper00040630; (RNAi) WBPaper00027756; 3 more
- lin-35: (allele) WB:WBVar00252895; (RNAi) WBPaper00027756; (RNAi) WBPaper00038168
- lin-37: (RNAi) WBPaper00027756
- lin-38: (allele) WB:WBVar00249765
- lin-4: (allele) WB:WBVar02146687
- lin-40: (allele) WBPaper00001474; (allele) WBPaper00004174; (RNAi) WBPaper00027756
- lin-41 (Protein lin-41): (allele) WBPaper00060603; (RNAi) WBPaper00027716; (RNAi) WBPaper00038381; 1 more
- lin-42: (allele) WB:WBVar00251039
- lin-43: (allele) WB:WBVar00603961
- lin-45: (RNAi) WBPaper00038381; (RNAi) WBPaper00032251
- lin-5 (Spindle apparatus protein lin-5): (allele) WBPaper00000008; (allele) WB:WBVar00144014; (allele) WB:WBVar02145162
- lin-52: (allele) WBPaper00064107
- lin-53: (allele) WB:WBVar00090692
- lin-54: (allele) WB:WBVar00249954; (allele) WB:WBVar02146663
- lin-59: (allele) WB:WBVar00251061; (RNAi) WBPaper00027756
- lin-61 (Protein lin-61): (allele) WBPaper00038257
- lin-66: (RNAi) WBPaper00029258
- lin-9 (Protein lin-9): (allele) WB:WBVar00089844; (allele) WB:WBVar00089845
- linc-159: (allele) WB:WBVar02148008
- lipl-7: (allele) WB:WBVar02146296
- lipl-8: (allele) WB:WBVar00252845
- lipt-1: (RNAi) WBPaper00029258
- lit-1: (allele) WBPaper00002946; (RNAi) WBPaper00027135; (RNAi) WBPaper00040190; 1 more
- lmn-1: (allele) WBPaper00040258; (RNAi) WBPaper00029258; (RNAi) WBPaper00038381
- lnkn-1: (RNAi) WBPaper00029258
- lonp-1: (allele) WB:WBVar00317427
- lotr-1: (RNAi) WBPaper00026635
- lpd-2: (RNAi) WBPaper00038381
- lpd-5: (RNAi) WBPaper00038381
- lpd-6: (RNAi) WBPaper00040559
- lpd-7: (RNAi) WBPaper00038381
- lpd-9: (RNAi) WBPaper00029258
- lpin-1: (RNAi) WBPaper00038381
- lrpr-1: (allele) WB:WBVar00252731
- lrr-1: (allele) WB:WBVar00252207
- lsl-1: (allele) WBPaper00062587; (allele) WB:WBVar00296365
- lsm-1: (allele) WB:WBVar00252236
- lsm-4: (RNAi) WBPaper00047010
- lsm-5: (RNAi) WBPaper00036244; (RNAi) WBPaper00038381; (RNAi) WBPaper00047010
- lsm-6: (allele) WB:WBVar02125578; (allele) WB:WBVar02141186; (RNAi) WBPaper00047010
- lsm-7: (RNAi) WBPaper00036244; (RNAi) WBPaper00047010
- lsm-8: (RNAi) WBPaper00047010
- lsy-2 (Zinc finger protein lsy-2): (allele) WBPaper00030973; (allele) WB:WBVar00600960; (RNAi) WBPaper00029258
- lsy-22: (allele) WBPaper00030973; (allele) WB:WBVar00252358; (RNAi) WBPaper00036225
- ltah-1.1: (allele) WB:WBVar00249431
- M01G5.1: (allele) WB:WBVar02147159
- M01G5.10: (allele) WB:WBVar02147159
- M01G5.11: (allele) WB:WBVar02147159
- M01G5.12: (allele) WB:WBVar02147159
- M01G5.7: (allele) WB:WBVar02147159
- M01G5.8: (allele) WB:WBVar02147159
- M01G5.9: (allele) WB:WBVar02147159
- M04B2.4: (allele) WB:WBVar00250443
- M106.3: (allele) WB:WBVar01473755
- M116.5: (RNAi) WBPaper00005486
- M176.15: (allele) WB:WBVar00249704
- M28.13: (allele) WB:WBVar00252094; (allele) WB:WBVar00597540
- mab-10: (allele) WB:WBVar00251552
- mac-1: (allele) WB:WBVar01474421; (RNAi) WBPaper00029258
- madd-3: (allele) WB:WBVar00604078
- madf-3: (allele) WB:WBVar00296337
- mag-1: (allele) WB:WBVar00249677; (RNAi) WBPaper00029258; (RNAi) WBPaper00003933
- malt-1: (allele) WB:WBVar00249338
- map-2: (allele) WB:WBVar00251342
- maph-1.1: (RNAi) WBPaper00029258
- mapk-15: (RNAi) WBPaper00032251
- mars-1 (Methionine--tRNA ligase, cytoplasmic;tRNA-binding domain-containing protein): (allele) WB:WBVar00241865; (allele) WB:WBVar00241930
- mat-1: (allele) WBPaper00003985; (RNAi) WBPaper00029258
- mat-3: (allele) WBPaper00024252; (RNAi) WBPaper00027756; (RNAi) WBPaper00027135; 2 more
- math-33: (allele) WBPaper00041782
- mbd-2: (allele) WB:WBVar00250868
- mbk-2: (RNAi) WBPaper00036019
- mboa-1: (allele) WB:WBVar00251772
- mca-2: (RNAi) WBPaper00026635
- mca-3 (Calcium-transporting ATPase): (allele) WB:WBVar01474144; (allele) WB:WBVar01474406
- mcd-1: (RNAi) WBPaper00029258
- mcm-2: (RNAi) WBPaper00031057; (RNAi) WBPaper00040984
- mcm-3: (RNAi) WBPaper00036019
- mcm-4: (RNAi) WBPaper00036019
- mcm-5: (RNAi) WBPaper00036019
- mcm-6: (allele) WB:WBVar01474377; (RNAi) WBPaper00031057; (RNAi) WBPaper00038381; 1 more
- mcm-7 (DNA replication licensing factor MCM7): (RNAi) WBPaper00029258
- mcp-1: (allele) WB:WBVar02146297
- mct-6 (Major facilitator superfamily (MFS) profile domain-containing protein): (allele) WB:WBVar00251447
- mdf-2: (allele) WBPaper00037616
- mdmh-35 (MitochonDrial interMembrane space protein Homolog): (allele) WB:WBVar02145162
- mdt-10: (allele) WB:WBVar02145162; (RNAi) WBPaper00029258; (RNAi) WBPaper00003858
- mdt-15: (RNAi) WBPaper00031850; (RNAi) WBPaper00038381; (RNAi) WBPaper00040559
- mdt-18: (allele) WBPaper00003985; (allele) WB:WBVar00249961; (RNAi) WBPaper00038381
- mdt-19 (Mediator of RNA polymerase II transcription subunit 19): (RNAi) WBPaper00029258; (RNAi) WBPaper00038381
- mdt-26: (allele) WB:WBVar00317320; (allele) WB:WBVar01474149
- mdt-31: (allele) WB:WBVar00253050
- mdt-4: (allele) WB:WBVar00251837; (allele) WB:WBVar00251843
- mdt-6 (Mediator of RNA polymerase II transcription subunit 6): (allele) WBPaper00001474; (RNAi) WBPaper00004853; (RNAi) WBPaper00003858
- mdt-8: (RNAi) WBPaper00029258
- mec-7: (RNAi) WBPaper00029258
- mek-2: (allele) WBPaper00003985; (allele) WB:WBVar00090280; (allele) WB:WBVar00090317; 7 more
- mek-5: (RNAi) WBPaper00005160
- mel-11: (allele) WBPaper00002726; (allele) WBPaper00003517; (allele) WB:WBVar02146654
- mel-25: (allele) WB:WBVar00054437
- mel-26: (allele) WB:WBVar00250641
- mel-28: (allele) WB:WBVar00251321; (RNAi) WBPaper00027756
- mel-31: (allele) WB:WBVar00242284
- mel-46: (allele) WB:WBVar00250705
- mep-1: (allele) WB:WBVar00249604; (RNAi) WBPaper00029258
- mes-2: (RNAi) WBPaper00003144; (RNAi) WBPaper00054747
- mes-3: (allele) WB:WBVar00000464; (RNAi) WBPaper00054747
- mes-6: (RNAi) WBPaper00003145; (RNAi) WBPaper00054747
- mesp-1: (allele) WB:WBVar00251171
- met-1: (RNAi) WBPaper00026635
- met-2: (allele) WB:WBVar00251529
- metl-13: (allele) WB:WBVar02125596
- metl-17: (allele) WB:WBVar00252508
- mett-10: (allele) WBPaper00034719
- mev-1 (Succinate dehydrogenase cytochrome b560 subunit, mitochondrial): (allele) WB:WBVar00250099
- mfap-1 (Microfibrillar-associated protein 1): (allele) WB:WBVar00252133; (RNAi) WBPaper00029258; (RNAi) WBPaper00036019
- mfsd-13.2 (Transmembrane protein 180): (allele) WB:WBVar02148336
- mib-1: (allele) WBPaper00000495
- mig-14: (allele) WB:WBVar00251731
- mig-22: (allele) WBPaper00028501; (RNAi) WBPaper00038381
- mig-32: (allele) WB:WBVar00250771
- mig-38: (RNAi) WBPaper00036019
- mig-39 (HAT C-terminal dimerization domain-containing protein;Zinc finger BED domain-containing protein 39): (allele) WB:WBVar02147044
- mig-6: (allele) WBPaper00033006; (allele) WB:WBVar00249452; (RNAi) WBPaper00036019
- miga-1: (allele) WB:WBVar00252259
- mir-1832.1: (RNAi) WBPaper00003988; (RNAi) WBPaper00029258
- mir-259: (allele) WB:WBVar02148285
- mir-4932: (allele) WBPaper00032235
- mir-5552: (RNAi) WBPaper00029258
- mir-8205: (RNAi) WBPaper00029258
- mjl-1 (ABC2_membrane domain-containing protein): (allele) WBPaper00065003
- mks-2: (allele) WB:WBVar00597558
- mlc-2: (RNAi) WBPaper00026635
- mlc-7 (EF-hand domain-containing protein): (allele) WB:WBVar00251036
- mlh-1: (RNAi) WBPaper00037682
- mlt-2: (RNAi) WBPaper00036019
- mlt-3: (allele) WB:WBVar02146844
- mlt-4 (ANK_REP_REGION domain-containing protein): (allele) WB:WBVar00250476
- mlt-7: (allele) WB:WBVar00250758; (allele) WB:WBVar00252633
- mlt-9: (allele) WB:WBVar00252642
- mltn-3: (RNAi) WBPaper00026635
- mltn-5: (RNAi) WBPaper00026635
- mma-1: (allele) WB:WBVar01474188
- mnat-1 (CDK-activating kinase assembly factor MAT1): (allele) WB:WBVar00251760
- mnp-1: (allele) WB:WBVar00252068
- moa-2 (Protein moa-2): (RNAi) WBPaper00029258
- mog-2: (allele) WB:WBVar00240997; (RNAi) WBPaper00036244; (RNAi) WBPaper00059062
- mog-3: (allele) WB:WBVar00240996
- mog-4 (putative pre-mRNA-splicing factor ATP-dependent RNA helicase mog-4): (allele) WB:WBVar00241039; (RNAi) WBPaper00029258; (RNAi) WBPaper00036244
- mog-5: (allele) WB:WBVar00241118; (RNAi) WBPaper00029258; (RNAi) WBPaper00038381
- mog-7: (allele) WB:WBVar00252316; (RNAi) WBPaper00029258; (RNAi) WBPaper00036244; 1 more
- mom-2: (allele) WB:WBVar00249650; (RNAi) WBPaper00027756; (RNAi) WBPaper00029258
- mom-5: (RNAi) WBPaper00027756
- mop-25.2: (allele) WB:WBVar00252310
- mpk-1 (Mitogen-activated protein kinase mpk-1): (allele) WBPaper00031914; (RNAi) WBPaper00027135; (RNAi) WBPaper00029258; 3 more
- mppb-1: (allele) WB:WBVar00250324
- mps-2: (allele) WB:WBVar00250995
- mrg-1 (Mortality factor related protein 1): (allele) WB:WBVar00250235; (RNAi) WBPaper00038381; (RNAi) WBPaper00028985
- mrpl-10: (RNAi) WBPaper00040559; (RNAi) WBPaper00040984
- mrpl-11: (allele) WB:WBVar02125613
- mrpl-17: (allele) WB:WBVar00296310
- mrpl-18: (allele) WB:WBVar01429573; (allele) WB:WBVar01474454
- mrpl-19: (allele) WB:WBVar00296417
- mrpl-22: (allele) WB:WBVar00251229; (RNAi) WBPaper00029258
- mrpl-23: (RNAi) WBPaper00029258
- mrpl-30: (RNAi) WBPaper00027135
- mrpl-32: (RNAi) WBPaper00029258
- mrpl-37: (RNAi) WBPaper00029258
- mrpl-40: (RNAi) WBPaper00029258
- mrpl-45: (RNAi) WBPaper00031869
- mrpl-47: (allele) WB:WBVar02125541; (allele) WB:WBVar02141202
- mrpl-50 (Large ribosomal subunit protein mL50): (RNAi) WBPaper00031019
- mrpl-54: (RNAi) WBPaper00029258
- mrps-10 (Small ribosomal subunit protein uS10m): (RNAi) WBPaper00038381
- mrps-12: (RNAi) WBPaper00029258
- mrps-14: (RNAi) WBPaper00029258
- mrps-17: (RNAi) WBPaper00029258
- mrps-18B: (RNAi) WBPaper00029258; (RNAi) WBPaper00040559
- mrps-18C: (RNAi) WBPaper00027135
- mrps-22: (allele) WB:WBVar00252194; (RNAi) WBPaper00040984
- mrps-23: (RNAi) WBPaper00036244
- mrps-27: (RNAi) WBPaper00029258
- mrps-28: (RNAi) WBPaper00025139
- mrps-30: (RNAi) WBPaper00040984
- mrps-35: (RNAi) WBPaper00029258
- mrps-9: (RNAi) WBPaper00029258
- mrt-1: (allele) WB:WBVar00250501
- mtcl-1: (allele) WB:WBVar01474394
- mter-4: (allele) WB:WBVar00296372
- mtg-1: (allele) WB:WBVar02147159
- mtm-3: (allele) WB:WBVar02143901
- mtr-4: (RNAi) WBPaper00029258; (RNAi) WBPaper00036244; (RNAi) WBPaper00036019
- mtrr-1: (allele) WB:WBVar00249694
- mum-1: (allele) WB:WBVar00241240
- mum-2: (allele) WB:WBVar00241241
- mup-2: (allele) WB:WBVar00144763; (RNAi) WBPaper00038381; (RNAi) WBPaper00040284
- mup-4: (RNAi) WBPaper00027135; (RNAi) WBPaper00038381
- mus-101: (allele) WB:WBVar00088187; (allele) WB:WBVar00250726
- mut-7: (allele) WBPaper00003722
- mvk-1: (allele) WB:WBVar02125214
- mxt-1: (allele) WB:WBVar02125517
- mys-1 (Histone acetyltransferase Tip60 homolog): (allele) WBPaper00044623; (RNAi) WBPaper00027756; (RNAi) WBPaper00027135; 1 more
- nac-2: (allele) WB:WBVar02145120
- nap-1: (allele) WB:WBVar00250284
- nars-1: (allele) WB:WBVar00249564; (RNAi) WBPaper00038381
- nas-25: (allele) WB:WBVar00251696
- nas-37: (allele) WB:WBVar00249458
- nas-6: (allele) WB:WBVar00251815
- nasp-1 (Protein NASP homolog 1): (RNAi) WBPaper00044013
- nath-10: (allele) WBPaper00003985; (allele) WB:WBVar00251477; (RNAi) WBPaper00036429; 1 more
- nbet-1: (allele) WB:WBVar00252414
- nbs-1: (allele) WBPaper00054279; (RNAi) WBPaper00040559
- ncbp-1: (RNAi) WBPaper00029258; (RNAi) WBPaper00036244; (RNAi) WBPaper00040559
- ncbp-2: (RNAi) WBPaper00029258; (RNAi) WBPaper00036244; (RNAi) WBPaper00040559
- ncl-2: (allele) WB:WBVar00144381
- ncx-1: (allele) WB:WBVar00252722
- ncx-2: (allele) WB:WBVar00252969
- ndc-80: (allele) WB:WBVar00597608; (allele) WB:WBVar01429528; (allele) WB:WBVar01473832; 1 more
- ndk-1: (allele) WB:WBVar00249565; (RNAi) WBPaper00029258; (RNAi) WBPaper00043986
- ndua-13: (allele) WB:WBVar00250544; (RNAi) WBPaper00040984
- ndub-10: (RNAi) WBPaper00038381; (RNAi) WBPaper00040984
- ndub-2: (RNAi) WBPaper00040984
- ndub-3: (RNAi) WBPaper00029258
- ndub-6: (RNAi) WBPaper00040984
- ndub-7: (RNAi) WBPaper00029258
- ndub-8: (RNAi) WBPaper00040984
- nduc-2: (RNAi) WBPaper00040984
- nduf-11: (RNAi) WBPaper00029258
- nduf-7: (allele) WB:WBVar00250429; (RNAi) WBPaper00029258; (RNAi) WBPaper00040984
- nduf-9: (RNAi) WBPaper00040984
- ndus-8 (putative NADH dehydrogenase): (RNAi) WBPaper00040984
- nduv-2: (allele) WB:WBVar02125272
- ned-8: (RNAi) WBPaper00038381
- nekl-2: (allele) WB:WBVar00251984; (RNAi) WBPaper00027756; (RNAi) WBPaper00027135
- nemp-1: (allele) WBPaper00060284; (RNAi) WBPaper00027135
- nep-16: (RNAi) WBPaper00029258
- nep-25: (allele) WB:WBVar02148200
- nfs-1 (cysteine desulfurase): (allele) WB:WBVar00252185; (RNAi) WBPaper00029258; (RNAi) WBPaper00040984
- nfu-1: (allele) WBPaper00061852; (allele) WB:WBVar00251777; (allele) WB:WBVar02148868; 1 more
- ngp-1: (allele) WB:WBVar01429527
- nhr-134: (allele) WB:WBVar00250801
- nhr-139: (allele) WB:WBVar00252063
- nhr-140 (Nuclear Hormone Receptor family): (allele) WB:WBVar00249952
- nhr-150: (allele) WB:WBVar00252857
- nhr-189: (allele) WB:WBVar00250312
- nhr-192: (allele) WB:WBVar00250679
- nhr-22: (allele) WB:WBVar02145144
- nhr-23: (allele) WB:WBVar00250321
- nhr-25: (RNAi) WBPaper00027135; (RNAi) WBPaper00004124
- nhr-269: (RNAi) WBPaper00027756
- nhr-30: (allele) WB:WBVar00249838
- nhr-31: (allele) WB:WBVar00250536; (allele) WB:WBVar00251933
- nhr-44: (RNAi) WBPaper00027756
- nhr-49 (NR LBD domain-containing protein;Nuclear hormone receptor family member nhr-49): (RNAi) WBPaper00027756
- nhr-6 (Nuclear hormone receptor family member nhr-6): (allele) WB:WBVar00249895; (RNAi) WBPaper00027756
- nhr-63: (allele) WB:WBVar00250026
- nhr-66: (allele) WB:WBVar00250689
- nhr-67 (Nuclear hormone receptor family member nhr-67): (allele) WBPaper00039839; (allele) WB:WBVar00251108; (allele) WB:WBVar00251143; 1 more
- nhr-8: (allele) WB:WBVar00250764; (RNAi) WBPaper00027756
- nhr-80: (RNAi) WBPaper00027756
- nhr-85: (allele) WB:WBVar00251832
- nhr-97: (allele) WB:WBVar00250292
- nifk-1: (RNAi) WBPaper00040559
- nipi-3: (allele) WBPaper00050514; (allele) WB:WBVar00252066; (RNAi) WBPaper00027135; 1 more
- nit-1: (allele) WB:WBVar00250202
- nkb-1: (allele) WB:WBVar00250712; (RNAi) WBPaper00038381
- nlp-40: (allele) WB:WBVar00252636
- nlp-48: (RNAi) WBPaper00036429
- nlr-1: (allele) WB:WBVar00250996
- nmat-2: (allele) WBPaper00049307
- nmt-1: (allele) WB:WBVar00249824; (RNAi) WBPaper00038381
- nmy-2: (RNAi) WBPaper00031424; (RNAi) WBPaper00038381
- noah-2 (PAN domain protein): (RNAi) WBPaper00038381
- nob-1: (allele) WB:WBVar00054617
- nobh-1: (allele) WB:WBVar00603976; (allele) WB:WBVar01473766
- noca-1: (allele) WBPaper00048540; (allele) WB:WBVar00604036; (RNAi) WBPaper00038381
- nog-1: (RNAi) WBPaper00036019
- nol-16: (RNAi) WBPaper00029258; (RNAi) WBPaper00040559
- nol-56: (RNAi) WBPaper00038381
- nol-58: (RNAi) WBPaper00031019
- nol-6: (allele) WB:WBVar00600862
- nola-3: (RNAi) WBPaper00040559; (RNAi) WBPaper00036019
- nono-1: (RNAi) WBPaper00029258
- nos-1: (RNAi) WBPaper00003692
- nos-2: (RNAi) WBPaper00033101; (RNAi) WBPaper00006223; (RNAi) WBPaper00036019; 1 more
- npax-3: (allele) WB:WBVar00251586
- npp-1: (RNAi) WBPaper00005486
- npp-10: (RNAi) WBPaper00006202; (RNAi) WBPaper00038381
- npp-16: (allele) WB:WBVar00296380
- npp-2: (allele) WB:WBVar00251129; (RNAi) WBPaper00029258
- npp-20: (RNAi) WBPaper00006202; (RNAi) WBPaper00038381; (RNAi) WBPaper00038310
